# ZNF22 (zinc finger protein 22)

Organism: Homo sapiens
Source: ChEA3 tissue library, hematopoietic
Content: genes co-expressed with the factor in samples of this tissue

Co-expressed genes (300):
RP11-464D20.2, RPL39P33, XKR6, FAM234B, MMUT, OR5M12P, SLC9A7, DSTNP5, CTC-458A3.1, GAPDHP28, RP11-391J13.1, EIF4A1P7, CNN3P1, RFXAP, RPS17P14, ADRB2, DEFB127, SCP2D1, AC006070.12, RP11-567B20.2, RP11-346K17.3, RP11-386B13.1, OR4D9, RP11-856M7.8, PTF1A,
CST5, IGHVIII-13-1, RP11-614F17.1, CTB-179I1.3, WEE2, LL0XNC01-138C3.2, PPP1R10P1, CTD-2311B13.10, USP17L5, USP17L27, USP17L28, USP17L29, USP17L30, RP13-379L11.3, RP11-760D2.9, DEFB119, NDUFB4P9, RPS7P10, SEPTIN14P4, SLC16A14P1, XBP1P1, TBC1D3P7, FXYD6P1, MRPL57P1, RP11-22N12.2,
AL356053.1, RP11-217F16.1, SAGE2P, CTD-3105H18.4, RP11-281O15.5, STON1-GTF2A1L, RPL35AP30, FGFR3P6, BTBD17, KRTCAP3, RP11-644F5.17, MBL3P, RP11-451M19.2, RPS3A, RPS3AP5, RP11-477E3.2, AP1B1P2, KRT8P44, DRC10, RP11-393K19.1, CTD-2126E3.5, ARHGAP42P1, CWF19L2, HPS4, TMEM101,
SPRR2A, RP11-92K2.2, RPL17P3, HAUS6P1, PMS2P9, BRIX1, BNIP3P20, ECI2, MRPL57, RP5-966M1.4, PSCA, RPL31P9, COX11, GJB4, TPRKB, COMMD2, ICAM4, PSMD4P1, RPS7P1, RP11-366M4.15, RP11-219H23.1, FTLP12, CUTA, ECH1, FANCI,
RPS3AP26, SNRPD3, STS, RP11-490H24.5, GOLGA6C, GNB3, RFC5, SETD7, VPREB1, CCNB2, THOC6, PSMB7, RPS3AP6, FRS2, RPL35P2, PSMA2, ACAA2, RPL37P15, RP1-142O9.2, KRT18P38, SORD2P, AC007969.5, OR6C7P, RP11-778D9.4, SLC25A5,
RP11-88H1.1, TMX1, RP11-841C19.4, RP11-373E16.1, TRIM35, ATP5F1C, GXYLT1P6, GGCT, ATP5MC2, FRMPD4, AGBL4, ASF1A, NUP88, RP11-51O6.1, EPCAM, HTATSF1, RP1-292L20.2, PM20D1, HDAC2, AC024592.12, CTD-2566J3.2, RP11-266L9.1, RP11-324J13.3, SEPTIN2P1, RP11-361A23.2,
ANKDD1B, TNNC1, TRIM51BP, GS1-309P15.3, NDUFAF2, HENMT1, MRPS24, RPL21, DPY19L2P1, FAM24B, MFAP1, TNFRSF6B, WNK4, NOP58, AC007253.1, MTLN, CENPM, APIP, GINM1, RP11-673C5.1, AC010468.1, PPIAL4A, STMN1, HSPE1-MOB4, AP000568.2,
RPL15P3, FKBP3, MTND4P29, PEBP1, LSM7, PKD2L2, CCDC77, DCLRE1C, TRIM51EP, SNTA1, BUB1B-PAK6, METTL25, RPS7P11, GNG7, DUX4L35, CNOT11, OR6M1, CGB7, RPL13AP25, RP11-120B7.1, GMFG, RP1-34L19.1, SPINK2, CTD-2192J16.15, HCRTR1,
NDUFB6, SS18L2, AC079250.1, NCAPH, RP11-118H4.1, TP53, OCIAD2, DCLRE1CP1, RP11-76E16.2, NDUFB2, RP11-349N19.2, FARSB, RPS3, AC006014.8, UXT, CNOT10, TRMT10C, DCTPP1, MTCO2P4, EEF1A1P11, UPK3BL1, NEURL3, HOGA1, TEKT4, PPIAP31,
LRRC3, VDAC3, USP42, RPS24P16, CNIH2, DYNLL1, MRPS18A, TUBBP1, CDCA7, RPSAP19, RPLP0P6, NDUFA2, ROMO1, NUCB2, RP11-380I10.2, TMEM14C, RP11-69L16.5, EEF1A1P13, TMED4, AC009022.1, SLC22A6, FIRRM, KLK11, PIGH, TMEM138,
RANGRF, OSTC, MS4A18, RHOXF1P3, RPS18P12, RNF170, SPC25, RP11-169K16.8, TRIM51, MCMDC2, RPL10AP6, EIF3K, RP11-293B20.2, ZNF844, RSL1D1, LARP7, APOO, DPY30, IMPDH2, OXSM, CREB3L4, PPIAP30, CHMP4C, HINT1, RBBP4,
CTD-2623N2.3, NUP133, COA3, FOXRED2, RP11-50D9.1, CD244, RPS18, HPF1, TERF1P5, EEF1A1P19, RPL34, HSPA8P6, RP11-112J1.1, POLR2J, NOB1, NPAP1P2, RPL23A, USP11, RFKP2, NOSIP, ZNF646P1, AC020983.5, RPP40, EEF1A1P6, CKS2
